Organism: Homo sapiens
Source: Harmonizome dataset GO Biological Process Annotations 2015
Set type: biological process

Genes (9):
ACE2, CD209, CD81, CLEC4M, GAS6, HSP90AB1, ICAM1, LRRC15, NECTIN2

Gene list: adhesion of symbiont to host cell
The attachment of a symbiont to a host cell via adhesion molecules, general stickiness etc., either directly or indirectly. (Gene Ontology, GO_0044650)
Link: http://amigo.geneontology.org/amigo/term/GO:0044650
